Organism: Sus scrofa
Source: Gene Ontology annotations
Aspect: biological process
Evidence codes: IEA electronic annotation

Genes annotated directly (2):
- HAVCR2 (hepatitis A virus cellular receptor 2): involved in, IEA
- TGFB1 (transforming growth factor beta 1): involved in, IEA

GO term: negative regulation of natural killer cell mediated cytotoxicity directed against tumor cell target
Any process that stops, prevents, or reduces the frequency, rate, or extent of natural killer cell mediated cytotoxicity directed against tumor cell target.
Identifier: GO:0002859
Synonyms: down regulation of natural killer cell mediated cytotoxicity directed against tumor cell target; down-regulation of natural killer cell mediated cytotoxicity directed against tumor cell target; downregulation of natural killer cell mediated cytotoxicity directed against tumor cell target
Parent terms: is a negative regulation of natural killer cell mediated immune response to tumor cell; is a regulation of natural killer cell mediated cytotoxicity directed against tumor cell target; is a negative regulation of natural killer cell mediated cytotoxicity
Regulates: negatively regulates natural killer cell mediated cytotoxicity directed against tumor cell target
